microRNA set: MMP2
Species: Homo sapiens
Database: miEAA, miRTarBase mature

microRNAs (31):
hsa-miR-6749-3p hsa-miR-4691-5p hsa-miR-106b-5p hsa-miR-544a hsa-miR-9-5p hsa-miR-203a-5p hsa-miR-218-5p hsa-miR-451a hsa-miR-767-5p hsa-miR-302a-5p hsa-miR-125b-5p hsa-miR-708-5p hsa-miR-519d-3p hsa-miR-670-3p hsa-miR-524-5p hsa-miR-29c-3p hsa-miR-221-3p hsa-miR-338-3p hsa-miR-29b-2-5p hsa-miR-335-5p hsa-miR-520g-3p hsa-miR-1238-3p hsa-miR-452-5p hsa-miR-21-5p hsa-miR-6792-3p
hsa-miR-29a-3p hsa-miR-29b-3p hsa-miR-17-5p hsa-miR-491-5p hsa-miR-130b-3p hsa-miR-143-3p
